Set: PMC8379183-41467 2021 25326 MOESM9 ESM.xlsx-genes With Only SALL4 peaks-Protein-coding Genes That Show Only CUT RUN Peaks With 2 SALL4 Antibodies And No Other Antibodies SALL4
Species: Homo sapiens
Database: Enrichr library Rummagene transcription factors
Study: PMC8379183
Set type: gene sets mined from supplementary tables of open-access papers
Resource: https://rummagene.com/

Genes (645):
DMBT1, EIF2B3, TNKS, HYCC2, VSX2, KIF5B, CDC42SE2, METAP1, SRI, CCAR1, MATCAP2, CLPB, KCNE2, OR6B3, RIOX2, ELF1, AOPEP, NUDT6, AGR3, UBE2G1, PTX3, RNF121, TBX22, TJP2, CCKAR,
PF4V1, NUP54, NKX2-6, ASB17, PPIG, CARMIL1, CLDN12, TSHR, ITGB2, DCAF8L1, ZNF536, CHMP2B, FAT4, ATP2A2, MTUS2, ZNF407, KBTBD7, AACS, RGL1, PCLO, ZPLD1, GPRIN3, KATNBL1, CHIC2, UBE2G2,
IL18, NDUFB4, GOSR1, HNRNPD, FILIP1L, GXYLT1, CKMT2, OPRM1, HDAC8, BMP5, PHACTR4, SH2D1A, RGS21, USP25, ADAMTS16, RSPO2, FMR1NB, MLIP, TMEM167B, TSEN2, CFAP69, GALNT15, PPP2R5E, GJC1, SLC25A40,
ENDOD1, ALKBH8, RAB2B, PTPRJ, UVRAG, NEK1, FAM47E-STBD1, SLC34A2, MSTN, MYO6, PCDH7, FBXO38, SLC17A6, GRID2, NR6A1, PRDM5, ACVR2A, LRFN5, PTPRC, GSTM5, HS3ST5, REL, CCNF, DNAH5, GLT8D2,
TULP1, UBXN2B, SUCO, THAP12, MFN1, ATP10B, KRT27, EXPH5, STK38L, ASXL2, LMBRD1, POP5, WIF1, ADAMTSL3, EPS8, SLC19A2, GALNT3, LHPP, BCAR1, OR6B2, GAPVD1, RUNX2, ARHGAP26, FNBP4, DCAF8L2,
USP6, TET1, RNF20, PTGFR, DOCK4, SSTR4, SCAPER, DOCK5, METTL13, ANKS1A, ACTL6A, CAV2, GALNTL6, LRCH1, UTRN, EFNA5, CFTR, DLG2, CMTM8, FBXO28, AARS2, PDE1A, RPRM, WNK3, EXO1,
CLIC5, FGF5, DYRK2, SVIP, AMPH, TENM4, MORF4L1, TPX2, CD96, NEGR1, HDDC2, CSMD3, PPM1L, TMEM108, PRPS1L1, GRIA4, CPEB4, ITGB3BP, SAMD4A, FAM163A, LSM11, ATP5PF, DKK2, TIGD2, UNC80,
NDST4, SP4, MCTP1, TINAGL1, BNIP5, GABRA2, YWHAE, MMP17, TRPA1, B3GNT2, RNGTT, PIR, HAPLN1, PDGFD, RANBP17, IL17RD, ZFP42, ACYP1, GHR, COL10A1, EPHA6, SCN2A, MBOAT1, MTNR1B, LURAP1L,
NGF, NAV2, SPTLC3, ABHD12B, NTN4, SPPL3, MTMR10, CNTN1, SPATA22, ASCC3, SCRG1, MID1, CSNK2A2IP, HS3ST4, CNOT6, CPOX, MS4A13, FGD4, ZDHHC6, ACOT12, IL7, NTRK2, SSX2IP, TMEM168, ITGA2,
BBS2, SLC39A11, ELOVL5, NCKAP5, IAPP, HECTD1, GPR149, ARL6IP6, MCHR1, KYAT3, GPAM, SLC39A10, PDZRN4, KLHL4, TMEM140, CABYR, GNAQ, INO80D, ARRDC3, KCNV1, RARS1, HEPACAM2, COLEC10, FERD3L, COL17A1,
MAGEB16, CACNB4, ACSL3, DLX1, CNKSR2, ATP6V0D2, XRN1, CLNS1A, GLRA3, HPS3, COP1, PI4K2A, POLR3B, NEK10, HPCAL1, SAMTOR, C1QL3, USP32, ALX1, FEM1B, THG1L, ADGRG6, ANO3, SFRP2, EFHB,
FOXQ1, HLCS, SAXO1, LPXN, FAM47E, BMP2K, ATP6V1D, SMAD2, TRAF3IP3, GCC2, DRAM1, SMYD2, SERTAD4, CAAP1, FBXL4, KCNU1, EPC2, SYBU, CFAP210, MANEA, PF4, AAMDC, RAD21, GCNT1, H2AJ,
SLC49A4, PIK3C2A, LEF1, FARSB, KDM2A, NUBPL, CYP26B1, DYNC2H1, TAOK3, BOC, ATF7IP, NFE2L3, PYGO1, PPP2CB, NT5DC3, MAP3K9, SERINC5, HOMER3, TMEM154, YAP1, GARNL3, MAPK14, ADAMTS5, PGRMC2, LGI1,
SLC24A2, CEP128, PTPRM, TTLL11, PIWIL4, FAM241A, ETV5, ADCY1, LNPK, PRPS2, CR2, RAI14, FBH1, BABAM1, TSPAN7, PIP4K2A, RAF1, RNF169, CABCOCO1, IL1RAPL2, FOXP2, SPRED1, GLCCI1, CCDC88A, LGALS3BP,
ORC4, MTMR2, ZCCHC2, TEX9, QRFPR, NEB, RNF216, LHFPL6, KCNK15, PPP1R12B, AKAP7, SYT10, SPX, SGPL1, PRRX1, CTTNBP2, ITSN1, DCTN6, MYLK4, STAG2, LHX8, RPL7, NOL7, SLITRK2, LDLRAD1,
ANTXR2, MDFIC, PPM1A, MEIS2, RAD18, PECR, RWDD1, TCF12, LPIN2, ARAP2, SOCS2, METAP1D, ZXDA, LDLRAD4, IFI44L, DLAT, STXBP6, CRACD, ERBB4, RNLS, RBM17, RHOBTB1, RHOT1, PKD2L2, CAPNS2,
ZXDB, LRRC55, NIBAN1, VCL, NFIB, SLC4A10, TMEM185A, APP, BRIP1, EIF2S1, PDSS1, FRMD6, MOSMO, SLC16A12, PTER, NANOS1, ACTC1, CD164, DAAM2, CCNY, IL36R, FAM13C, TBR1, LIMCH1, PHLDA1,
AFF2, NEXN, PAMR1, CEP135, PIGK, PDHA2, GSTM1, OPHN1, SLC16A9, KCNJ16, PDZD8, NUDCD1, TOMM7, SNX24, G3BP2, PARD6G, GPR161, ZNF804A, CCDC192, GRIN2A, SIAH1, ZSWIM6, VPS8, MYSM1, ZNF804B,
SAV1, SLC38A11, MAP4K5, ELP4, SNX16, FAM107B, AHRR, PUM3, TSPAN12, GAP43, L3MBTL4, SREK1, IMPA1, OXGR1, ADAM29, HMGXB3, USP1, COX7A2L, SCYL2, SERPINB1, GPR137B, CDH6, IPO8, CD70, PTBP2,
CERT1, LRRIQ3, NPFFR2, IZUMO1R, DOP1A, KRTAP19-3, ERG, CPEB3, SLC37A2, NRK, CSRNP3, PRSS16, SCYL3, PKP4, SLMAP, AIMP1, CADM1, RUNX1, NPY2R, TNS4, OSTN, ANTXR1, SF3B5, TM4SF1, SH3RF1,
GABRR3, RCN2, SLC35F1, ASPN, PIAS1, SORBS2, THSD7A, HDX, ERCC8, RNF13, MSC, PROK2, LRRK2, PTPN12, SLC3A1, OR6C6, PHLPP1, POPDC1, AGGF1, RNF19A, ADORA2B, RALGAPA2, COPS2, ADGRF5, BRAF,
CEPT1, RAB23, BARHL2, IRX6, IGSF11, TBC1D31, DCC, SLC1A3, NLGN1, GPATCH8, ST8SIA1, IL22RA2, BRINP3, IGSF10, CHST14, NRG3, STX8, NEIL3, LAMA1, TRIM37, MBNL1, NID2, ABI3BP, CCN6, CEMIP2,
DNAI7, KITLG, ZBTB17, ATPSCKMT, RASSF3, BFSP1, COL24A1, LRTM2, CCDC7, SERPINE3, SLIT2, TSLIG3B, USP48, GABRR2, MCM10, PARM1, RETREG1, CCNG1, ATP8B1, HNF4G, ARHGEF12, ORMDL3, NSUN7, RALYL, SHROOM3,
SLC12A2, TLR1, PTPRD, SAT1, XCR1, SEPTIN11, KCNJ3, SLCO4C1, HIVEP1, UBAP2, NPAS3, SYNPO2, RNF150, RPE65, CPAP, CXCR4, KIF2B, GAL, RIPK2, SEC14L1, RASSF6, MTRR, CREBRF, IFI44, BCL2L11,
TASP1, DOK1, SLC38A4, FZD6, SLC30A6, UBE2E3, MAGI1, GPRC5A, ANO5, DDI1, KLHL32, CDH17, FHIP2A, CHRNA1, SRGAP1, LMOD2, PDLIM5, ATG4C, CLCN3, CCDC93, TMBIM4, EOGT, ATP1B1, STAM, MEPE,
NUDT12, SLC44A1, TPBG, TCF4, SEC22A, ST6GALNAC5, FAM181B, CPM, ETAA1, EN2, HTRA1, MSL2, PPIB, BBS10, LY96, PIGA, FILIP1, GMPS, DET1, MDH1
